# Hailey-Hailey Disease

Organism: Homo sapiens
Source: miEAA, HMDD precursor

microRNAs (1):
hsa-mir-125b-1
